GO term: apical part of cell
Species: Arabidopsis thaliana
Database: Gene Ontology annotations
Description: The region of a polarized cell that forms a tip or is distal to a base. For example, in a polarized epithelial cell, the apical region has an exposed surface and lies opposite to the basal lamina that separates the epithelium from other tissue.
Identifier: GO:0045177
Synonyms: apical region of cell
Parent terms: is a cellular anatomical structure
Child terms with annotated genes: apical plasma membrane (35)
Aspect: cellular component
Evidence codes: IDA direct assay

Genes annotated directly (5):
- PIN1 (Auxin efflux carrier family protein): located in, IDA PMID:16107478; IDA PMID:33705718
- PRK1 (Leucine-rich repeat protein kinase family protein): located in, IDA PMID:18591430
- RABA4D (RAB GTPase homolog A4D): located in, IDA PMID:18591430
- REN1 (Rho GTPase activation protein (RhoGAP) with PH domain-containing protein): located in, IDA PMID:19108776
- ROP1 (RHO-related protein from plants 1): located in, IDA PMID:19108776

Further genes annotated to more specific terms (32):
AT4G39110, PRK3, ANX2, CNGC18, VAMP726, SYP131, RIC7, ANX1, ROPGEF1, OPS, COBL11, PIP5K6, AT2G38070, PRK6, AT3G55720, PIP5K3, ROPGEF10, CCC1, RIC1, AT5G05840, RIC4, RIC6, ENP, AT1G05577, AT2G21480,
PIP5K5, RIC5, ROPGEF4, COBL10, PIP5K4, NPY5, PID
